Organism: Homo sapiens
Source: Harmonizome dataset Pathway Commons Protein-Protein Interactions
Set type: interacting protein
Association: protein-protein associations from low-throughput or high-throughput protein-protein interaction data
Measurement: association by data aggregation

Genes (55):
- ACTL6A (actin like 6A)
- APP (amyloid beta precursor protein)
- ATN1 (atrophin 1)
- ATXN1L (ataxin 1 like)
- BAZ1B (bromodomain adjacent to zinc finger domain 1B)
- BAZ2A (bromodomain adjacent to zinc finger domain 2A)
- CBFA2T3 (CBFA2/RUNX1 partner transcriptional co-repressor 3)
- CBFB (core-binding factor subunit beta)
- CBX1 (chromobox 1)
- CBX3 (chromobox 3)
- CBX8 (chromobox 8)
- CHD4 (chromodomain helicase DNA binding protein 4)
- FBXL19 (F-box and leucine rich repeat protein 19)
- GTF2E1 (general transcription factor IIE subunit 1)
- HDAC3 (histone deacetylase 3)
- ID3 (inhibitor of DNA binding 3)
- LBP (lipopolysaccharide binding protein)
- LDB1 (LIM domain binding 1)
- LYL1 (LYL1 basic helix-loop-helix family member)
- MBD3 (methyl-CpG binding domain protein 3)
- MDFI (MyoD family inhibitor)
- NCOR1 (nuclear receptor corepressor 1)
- NCOR2 (nuclear receptor corepressor 2)
- NEUROG1 (neurogenin 1)
- NTAQ1 (N-terminal glutamine amidase 1)
- PBRM1 (polybromo 1)
- PRDM14 (PR/SET domain 14)
- RERE (arginine-glutamic acid dipeptide repeats)
- RSF1 (remodeling and spacing factor 1)
- RUNX1 (RUNX family transcription factor 1)
- RUNX1T1 (RUNX1 partner transcriptional co-repressor 1)
- RUVBL1 (RuvB like AAA ATPase 1)
- SAP30 (Sin3A associated protein 30)
- SIN3A (SIN3 transcription regulator family member A)
- SKIL (SKI like proto-oncogene)
- SMAD2 (SMAD family member 2)
- SMAD4 (SMAD family member 4)
- SMARCA2 (SWI/SNF related BAF chromatin remodeling complex subunit ATPase 2)
- SMARCA4 (SWI/SNF related BAF chromatin remodeling complex subunit ATPase 4)
- SMARCA5 (SNF2 related chromatin remodeling ATPase 5)
- SMARCE1 (SWI/SNF related BAF chromatin remodeling complex subunit E1)
- SSBP2 (single stranded DNA binding protein 2)
- SSBP3 (single stranded DNA binding protein 3)
- SSBP4 (single stranded DNA binding protein 4)
- SSRP1 (structure specific recognition protein 1)
- SUPT16H (SPT16 homolog, facilitates chromatin remodeling subunit)
- TAL1 (TAL bHLH transcription factor 1, erythroid differentiation factor)
- TAL2 (TAL bHLH transcription factor 2)
- TCF12 (transcription factor 12)
- TCF4 (transcription factor 4)
- TDP1 (tyrosyl-DNA phosphodiesterase 1)
- TRIM33 (tripartite motif containing 33)
- YAF2 (YY1 associated factor 2)
- YEATS4 (YEATS domain containing 4)
- ZNF652 (zinc finger protein 652)

Set: CBFA2T2
core-binding factor, runt domain, alpha subunit 2; translocated to, 2. In acute myeloid leukemia, especially in the M2 subtype, the t(8;21)(q22;q22) translocation is one of the most frequent karyotypic abnormalities. The translocation produces a chimeric gene made up of the 5'-region of the RUNX1 (AML1) gene fused to the 3'-region of the CBFA2T1 (MTG8) gene. The chimeric protein is thought to associate with the nuclear corepressor/histone deacetylase complex to block hematopoietic differentiation. The protein encoded by this gene binds to the AML1-MTG8 complex and may be important in promoting leukemogenesis. Several transcript variants are thought to exist for this gene, but the full-length natures of only three have been described. [provided by RefSeq, Jul 2008] (NCBI Entrez Gene Database, 9139)
Link: http://www.ncbi.nlm.nih.gov/gene/9139
